# trigeminal placode

Organism: Mus musculus
Source: Alliance of Genome Resources curated wild-type expression
Aspect: anatomical structure

Genes expressed here (10):
- App (amyloid beta precursor protein): (TS15, immunohistochemistry) PMID:8207383
- Dll1 (delta like canonical Notch ligand 1): (TS13, RNA in situ) PMID:9539122; (TS14, RNA in situ) PMID:9539122
- Eya2 (EYA transcriptional coactivator and phosphatase 2): (TS15, RNA in situ) PMID:9006082; (TS15, knock-in reporter) PMID:33715274; 1 more
- Mterf4 (mitochondrial transcription termination factor 4): (TS17, RNA in situ) PMID:22214595
- Neurod1 (neurogenic differentiation 1): (TS14, RNA in situ) PMID:9539122
- Neurog1 (neurogenin 1): (TS15, RNA in situ) PMID:9539122; (TS13, RNA in situ) PMID:9539122; 2 more
- Neurog2 (neurogenin 2): (TS14, RNA in situ) PMID:9539122
- Nhlh1 (nescient helix loop helix 1): (TS14, RNA in situ) PMID:9539122
- Sox10 (SRY (sex determining region Y)-box 10): (TS15, RNA in situ) PMID:24315854
- Stmn2 (stathmin-like 2): (TS15, RNA in situ) PMID:9539122

Identifier: EMAPA:36755
Parent terms: is a neurogenic placode
